Disease: Charcot-Marie-Tooth disease dominant intermediate B
Species: Xenopus tropicalis
Database: Alliance of Genome Resources disease annotations
Description: A Charcot-Marie-Tooth disease intermediate type that has material basis in mutation in the gene encoding dynamin-2 (DNM2).
Identifier: DOID:0110197
Synonyms: Charcot-Marie-Tooth Neuropathy, Dominant Intermediate B; CMTDI1; CMTDIB; DI-CMTB; DNM2-related intermediate Charcot-Marie-Tooth neuropathy
Parent terms: is a Charcot-Marie-Tooth disease intermediate type; is a autosomal dominant disease
Evidence codes: IEA electronic annotation

Associated genes (3):
- dnm1l (dynamin 1-like): implicated via orthology, IEA based on VPS1 (Sce)
- mx1 (MX dynamin-like GTPase 1): implicated via orthology, IEA based on VPS1 (Sce)
- dnm2 (dynamin 2): implicated via orthology, IEA based on DNM2 (Hsa)
